Gene list: PCI-15A
Species: Homo sapiens
Database: Enrichr library DepMap CRISPR GeneDependency CellLines 2023
Set type: genes whose CRISPR knockout reduces the fitness of a cancer cell line
Resource: https://depmap.org/

Genes (318):
RPL36A, VPS16, PCM1, ICE2, KEAP1, ARF1, RPL21, UBE2T, ATP5MC2, DNAI7, TGFBRAP1, H3-4, KRT8, NAA35, GPI, RPL35A, WARS2, PPP1R1A, LEMD2, PERP, MAEA, ZNF658, CNGA3, INTS13, IMMT,
LTF, TBC1D31, VPS54, KATNB1, FANCD2, SPAG5, WDR36, UFM1, NUP58, CNOT7, UBE2H, ARPP19, GLIPR1, MRPL16, NASP, PQBP1, SLC2A1, FUBP1, HSPA13, ELOF1, EXTL2, CA5A, BET1, CBLL1, IL36G,
UBR5, HEXIM1, THOC6, IL36B, UBA6, EPOP, PDCD6IP, ADHFE1, RPL7L1, WDR70, ELAVL1, C1QBP, OTUD5, CKS2, TBC1D10C, NUPR2, FANCI, RPRD1B, SUMO2, RCOR2, TMEM167A, EDC4, UBIAD1, MIB1, GCN1,
ALG10, CSDE1, TSPAN31, ARID5A, RPL13A, EEF1A1, VOPP1, EIF5B, WAC, LIPT1, JUNB, GRK2, CDC25A, PROCA1, RBM10, TRIP13, NRDC, PNISR, HSPH1, VPS37C, COQ2, TUBB4B, VCL, LARP4, ATXN10,
ATAD5, CTXN1, RBP3, BTAF1, CSNK2A3, JMJD6, RAB6A, DBI, RNF40, C18ORF21, BLTP2, EGFR, BAG6, NPM1, TECPR1, TOX4, PCNP, RPL23A, SKIC2, TEAD1, MDM2, FAF2, SMG1, RFK, MYBPHL,
GATAD2A, FOCAD, MATR3, RIT1, DRAP1, PIGH, LCN15, TIAL1, NUDT16L1, TDG, NAMPT, DNAJC19, PRKRIP1, DCP2, KRTAP21-1, IMPDH2, EIF4E2, TACC3, YJEFN3, ZNF511, CRLF3, UXS1, INTS14, RAB10, LIN54,
PAQR6, LARP7, PEX11B, PYURF, DPY30, RPS10, INTS4, IDH3A, TBL1XR1, VPS26A, NFKBIE, WDR48, RNF168, INS, ASNS, RRN3, THAP5, PPP6C, ATAD2, KRTAP4-9, RPS2, CCDC93, PPME1, SCYL1, STAG2,
NDUFB1, RPL6, MEIOC, CHD8, ZRANB2, ZCCHC14, RPSA, POT1, SHOC2, CEP85, VPS52, LIN9, LLPH, NAALADL1, UBE2D4, FBLIM1, ATP5MG, MRPS35, LMBR1L, STARD7, CTDNEP1, PTCD1, SINHCAF, AIFM1, UCHL5,
MCMBP, SHLD2, KNTC1, CS, SLC4A7, PITPNM1, UBE2V1, RANBP1, TEFM, TKT, ZFC3H1, RFWD3, HAPSTR1, ESYT1, ENO1, HUS1, PPP2R5C, VPS4A, KRT6A, POLR1G, METTL1, DIAPH3, MED7, PTGES3, RAB5C,
CAD, WNT1, UGP2, ATP23, PNKP, SLC35B2, LCE1F, FAR2, CHCHD3, MPRIP, KCNJ9, POLR2M, HSF1, CABCOCO1, INTS10, SNRPA, CXCL2, RAB11A, SMS, MLX, RPL15, CIT, FOSL1, MYO1A, TSLIG3B,
USP1, ZBTB39, FCHO2, LARS2, SNRPD3, GMNN, ZBTB12, EIF4H, MYBL2, LIN28A, LCMT1, EMC1, C9orf78, PTDSS1, VPS45, TEN1, SDHAF2, PRDM10, SETD2, KCNIP3, RDM1, CAND1, RAB7A, CUL2, PIGY,
UQCC3, BMAL1, DNAJB12, SLC25A5, TMEM14B, HSD17B10, RELA, RGP1, SKIC3, REM1, ZNF593, NXT1, PRPF39, INTS15, ODF1, STN1, YWHAZ, ANTXRL, MRPS2, FCGR1A, POLQ, RBM15, EIF3L, RABGEF1, RTTN,
SPRR1B, INHBE, TMEM216, SPICE1, NACA2, LCE2C, PDCL3, MIMS1, CTC1, AMY2A, TXNRD1, MITD1, ORC3, TRAF2, STEEP1, POM121, PPA2, RASGRP2
